# degenerative disc disease

Organism: Mus musculus
Source: Alliance of Genome Resources disease annotations
Evidence codes: IEA electronic annotation

A bone deterioration disease that has material basis in gradual dehydration and tears located in intervertebral disc.

Associated genes (31):
- Crk (Crk proto-oncogene, adaptor protein): marker via orthology, IEA based on Crk (Rno)
- Col1a1 (collagen, type I, alpha 1): implicated via orthology, IEA based on COL1A1 (Hsa)
- Col10a1 (collagen, type X, alpha 1): marker via orthology, IEA based on Col10a1 (Rno)
- Adamts5 (ADAM metallopeptidase with thrombospondin type 1 motif 5): marker via orthology, IEA based on Adamts5 (Rno)
- Mmp3 (matrix metallopeptidase 3): marker via orthology, IEA based on Mmp3 (Rno)
- Postn (periostin, osteoblast specific factor): marker via orthology, IEA based on POSTN (Hsa), Postn (Rno)
- Atg7 (autophagy related 7): implicated via orthology, IEA based on Atg7 (Rno)
- Thbs2 (thrombospondin 2): implicated via orthology, IEA based on THBS2 (Hsa)
- Col2a1 (collagen, type II, alpha 1): marker via orthology, IEA based on Col2a1 (Rno)
- Timp1 (tissue inhibitor of metalloproteinase 1): implicated via orthology, IEA based on Timp1 (Rno)
- Mmp1a (matrix metallopeptidase 1a (interstitial collagenase)): implicated via orthology, IEA based on Mmp1 (Rno)
- Hif1a (hypoxia inducible factor 1, alpha subunit): marker via orthology, IEA based on Hif1a (Rno)
- Mir155 (microRNA 155): marker via orthology, IEA based on MIR155 (Hsa)
- Becn1 (beclin 1, autophagy related): marker via orthology, IEA based on Becn1 (Rno)
- Acan (aggrecan): implicated via orthology, IEA based on Acan (Rno)
- Map1lc3a (microtubule-associated protein 1 light chain 3 alpha): marker via orthology, IEA based on Map1lc3a (Rno)
- Ngf (nerve growth factor): implicated via orthology, IEA based on Ngf (Rno)
- Ngfr (nerve growth factor receptor (TNFR superfamily, member 16)): implicated via orthology, IEA based on Ngfr (Rno)
- Pappa (pregnancy-associated plasma protein A): marker via orthology, IEA based on PAPPA (Hsa)
- Aspn (asporin): implicated via orthology, IEA based on ASPN (Hsa) | marker via orthology, IEA based on ASPN (Hsa)
- Mmp13 (matrix metallopeptidase 13): marker via orthology, IEA based on Mmp13 (Rno)
- Gsk3b (glycogen synthase kinase 3 beta): marker via orthology, IEA based on GSK3B (Hsa)
- Fos (Fos proto-oncogene, AP-1 transcription factor subunit): marker via orthology, IEA based on Fos (Rno)
- Ccr2 (C-C motif chemokine receptor 2): marker via orthology, IEA based on Ccr2 (Rno)
- Gdnf (glial cell line derived neurotrophic factor): marker via orthology, IEA based on GDNF (Hsa)
- Col11a1 (collagen, type XI, alpha 1): implicated via orthology, IEA based on COL11A1 (Hsa)
- Elavl1 (ELAV like RNA binding protein 1): marker via orthology, IEA based on ELAVL1 (Hsa), Elavl1 (Rno)
- Bdnf (brain derived neurotrophic factor): marker via orthology, IEA based on BDNF (Hsa)
- Col9a3 (collagen, type IX, alpha 3): implicated via orthology, IEA based on COL9A3 (Hsa)
- Cilp (cartilage intermediate layer protein, nucleotide pyrophosphohydrolase): implicated via orthology, IEA based on CILP (Hsa)
- Adamts4 (ADAM metallopeptidase with thrombospondin type 1 motif 4): marker via orthology, IEA based on Adamts4 (Rno)

Identifier: DOID:90
Synonyms: degenerative intervertebral disc; degenerative intervertebral disk; Disc Degeneration; Disc Degradation; Disk Degeneration; Disk Degradation
Parent terms: is a bone deterioration disease
